peripheral nervous system myelin formation (GO:0032290)
Mus musculus, miEAA, GO Annotations indirect mature

microRNAs (9):
mmu-miR-5126 mmu-miR-541-5p mmu-miR-409-5p mmu-miR-136-5p mmu-miR-129-5p mmu-miR-5098 mmu-miR-181a-5p mmu-miR-466q mmu-miR-124-5p
